response to odorant
Danio rerio, Gene Ontology annotations

Any process that results in a change in state or activity of a cell or an organism (in terms of movement, secretion, enzyme production, gene expression, etc.) as a result of an odorant stimulus. An odorant is any substance capable of stimulating the sense of smell.

Identifier: GO:1990834
Parent terms: is a response to chemical
Aspect: biological process
Evidence codes: IDA direct assay

Genes annotated directly (1):
- taar13c (trace amine associated receptor 13c): acts upstream of or within, IDA PMID:28102357
